Megaptera novaeangliae: curated Gene Ontology annotations
Source: UniProt-GOA
Evidence codes: ISS sequence or structural similarity

cytoplasm (cellular component, GO:0005737)
- SRY (Sex-determining region Y protein): located in, ISS

mitochondrial inner membrane (cellular component, GO:0005743)
- MT-ND4L (NADH-ubiquinone oxidoreductase chain 4L): located in, ISS
- MT-CYB (Cytochrome b): located in, ISS

nuclear speck (cellular component, GO:0016607)
- SRY: located in, ISS

nucleus (cellular component, GO:0005634)
- SRY: located in, ISS

respiratory chain complex I (cellular component, GO:0045271)
- MT-ND4L: part of, ISS

sarcoplasm (cellular component, GO:0016528)
- MB (Myoglobin): located in, ISS

NADH dehydrogenase (ubiquinone) activity (molecular function, GO:0008137)
- MT-ND4L: enables, ISS

nitrite reductase activity (molecular function, GO:0098809)
- MB: enables, ISS

oxygen carrier activity (molecular function, GO:0005344)
- MB: enables, ISS

peroxidase activity (molecular function, GO:0004601)
- MB: enables, ISS

removal of superoxide radicals (biological process, GO:0019430)
- MB: involved in, ISS
